# positive regulation of long-term synaptic depression

Organism: Sus scrofa
Source: Gene Ontology annotations
Aspect: biological process
Evidence codes: IEA electronic annotation; ISS sequence or structural similarity

Any process that activates or increases the frequency, rate or extent of long term synaptic depression.

Genes annotated directly (2):
- GRID2 (glutamate ionotropic receptor delta type subunit 2): involved in, IEA
- KCNB1 (potassium voltage-gated channel subfamily B member 1): involved in, IEA; ISS

Identifier: GO:1900454
Synonyms: positive regulation of long term synaptic depression; up regulation of long term synaptic depression; up-regulation of long term synaptic depression; upregulation of long term synaptic depression
Parent terms: is a positive regulation of biological process; is a regulation of long-term synaptic depression
Regulates: positively regulates long-term synaptic depression
